Gene list: embryonic body morphogenesis (GO:0010172)
Species: Caenorhabditis elegans
Database: WormEnrichr library GO Biological Process 2018
Set type: genes annotated to a Gene Ontology biological process

Genes (37):
- ccb-1 (Guanylate kinase/L-type calcium channel beta subunit domain-containing protein)
- ced-10 (Ras-related protein ced-10)
- ceh-16 (Homeobox protein engrailed-like ceh-16)
- ddx-23 (putative ATP-dependent RNA helicase DDX23)
- dpy-18 (Prolyl 4-hydroxylase subunit alpha-1)
- eff-1 (Protein kinase domain-containing protein)
- frk-1 (Fer-related kinase 1)
- gex-2 (Cytoplasmic FMR1-interacting protein homolog)
- gex-3 (Membrane-associated protein gex-3)
- hmp-1 (Alpha-catenin-like protein hmp-1;Vinculin)
- hmp-2 (Armadillo/beta-catenin-like repeat protein;Beta-catenin-like protein hmp-2)
- jac-1 (Fibronectin type-III domain-containing protein;Juxtamembrane domain-associated catenin)
- let-502 (Rho-associated protein kinase let-502)
- mab-20 (Semaphorin-2A)
- mel-11 (cGMP-dependent protein kinase interacting domain-containing protein)
- mlc-4 (Myosin regulatory light chain)
- mog-4 (putative pre-mRNA-splicing factor ATP-dependent RNA helicase mog-4)
- mog-5 (putative pre-mRNA-splicing factor ATP-dependent RNA helicase mog-5)
- mrck-1 (Serine/threonine-protein kinase mrck-1;non-specific serine/threonine protein kinase)
- nob-1 (Homeobox protein nob-1)
- pak-1 (Serine/threonine-protein kinase pak-1)
- ptp-3 (Tyrosine-protein phosphatase Lar-like;protein-tyrosine-phosphatase)
- pxn-2 (Peroxidasin homolog pxn-2)
- rhgf-2 (DH domain-containing protein)
- sma-1 (Spectrin beta chain)
- spc-1 (Spectrin alpha chain)
- sym-2 (RNA-binding protein sym-2;RRM domain-containing protein)
- tbx-8 (T-box transcription factor tbx-8)
- tbx-9 (T-box transcription factor tbx-9)
- ten-1 (EGF-like domain-containing protein;Teneurin-1;Tox-GHH domain-containing protein)
- uaf-1 (Splicing factor U2AF 65 kDa subunit)
- unc-70 (Spectrin beta chain)
- vab-1 (Ephrin receptor 1)
- vab-23 (C4H2-type domain-containing protein)
- vha-17 (V-type proton ATPase subunit e)
- wip-1 (WH2 domain-containing protein)
- wrm-1 (Armadillo repeat-containing protein wrm-1)
